# hsa-miR-5682

Organism: Homo sapiens
Source: DIANA-TarBase v9

Targets supported by HITS-CLIP (216):
PCDHA3, PCDHA2, RABGGTA, EMP1, KIF5A, DNAJC6, CLPTM1L, DXO, ARPC2, MAGEH1, PPP1CB, MYO5A, INO80, NCOA7, PPIG, SNRNP200, KLF7, ENSG00000285713, FRAS1, PCDHA8, PDS5B, ENSG00000267561, IARS1, ADAMTS6, IQGAP1,
CADM2, RB1CC1, NRDC, HNRNPA2B1, MARCHF1, DYNC1H1, PABPC1, MGAT2, HERC1, PDHX, WDR77, PCDHA7, PRP4K, OPRD1, DHX16, NSD1, SPRING1, COL1A2, MRFAP1, MMADHC, PCDHA11, TMEM47, INSR, MAN1A2, TET3,
SCRN1, PCDHA6, CYB561, SMG1, FBXL14, HECW1, FAM135A, NRAS, PCDHA9, TRAM1, BDP1, HS2ST1, BLVRB, ANKRD28, HNRNPK, RYR2, JUP, MAD1L1, ATXN2L, COMMD10, GLI3, PPFIA2, ANAPC10, GLUD2, ESYT2,
FAM193B, ZDHHC17, PALM2AKAP2, OR5B2, TJP1, BACH2, KMT5C, STMN2, VSTM2A, CFAP20, USP42, USP9X, YAP1, FAM199X, GPR137C, COL1A1, RORA, SRPRA, DDAH1, SLF2, FNBP1, NOVA1, PPT1, PTPRD, SCAMP1,
USP33, ITM2B, SLC30A1, PITPNM1, PCDHA5, CCDC92B, CCT8, POGZ, PCDHAC2, PCDHA10, KLHL24, PRKAR1A, COPA, TRRAP, SNX4, ATRN, SPOCK1, PTCH1, SPOCK3, PCDHA13, EIF3J, CBR3, H2BC7, ROBO1, PCDHA12,
EXPH5, CCT4, PIK3R1, BAZ2B, PLEKHH1, BCOR, HMGCS1, KMT2B, SLC4A10, SLC35F6, IQCJ-SCHIP1, ADGRV1, RALGPS1, ACAP2, CLTC, POLRMT, RSPRY1, NUMA1, SLC38A2, PELI2, GUF1, PCDHAC1, ZDHHC23, BTBD10, KIAA0319L,
PCDHA1, UNC5D, COL6A3, ARFGEF3, CHD8, ANKRD46, NMNAT2, KIDINS220, KIAA1549L, SCHIP1, ASPHD1, SRPK1, ANKRD50, ITGB8, HSPA1B, HIPK3, CPM, BLMH, TNFRSF11A, DCP1A, CASP3, SRP72, ENSG00000286192, UBE2J1, ZMYM2,
TRIB2, CDKL5, CHD7, ZBED6, THRA, ATP2A2, PCGF3, KATNA1, SRSF10, HSPA4, PCDHA4, BRWD1, LPCAT4, MORC3, SLC6A15, GDI1, WDR17, ERMN, MCF2, ANXA7, CPEB3, ZFP91, MAGI3, CDC50A, PKNOX2,
HNRNPUL2-BSCL2, KIF2A, NAPEPLD, MARK3, SYT9, SKI, DCHS1, RIC1, MMP16, CBX1, COL8A1, SET, PTPRZ1, SORCS3, RICTOR, SLC35E1
